Organism: Rattus norvegicus
Source: Rat Genome Database disease ontology annotations
Evidence codes: ISO sequence orthology

Genes annotated directly (1):
- Nsun2 (NOP2/Sun RNA methyltransferase 2): ISO from CTD; ISO from OMIM; ISO from ClinVar PMID:17576681

Disease: autosomal recessive intellectual developmental disorder 5
An autosomal recessive intellectual developmental disorder that has material basis in homozygous mutation in the NSUN2 gene on chromosome 5p15.
Identifier: DOID:0081181
Synonyms: INTELLECTUAL DISABILITY, AUTOSOMAL RECESSIVE 5; Mental Retardation, Autosomal Recessive 5; MRT5; NSUN2-RELATED CONDITION
Parent terms: is a autosomal recessive intellectual developmental disorder
